GO term: neural plate axis specification
Species: Bos taurus
Database: Gene Ontology annotations
Description: The pattern specification process in which the axes of the nervous system are established.
Identifier: GO:0021997
Parent terms: is a embryonic axis specification; part of neural plate development; part of neural plate pattern specification
Aspect: biological process
Evidence codes: IEA electronic annotation

Genes annotated directly (1):
- PTCH1 (patched 1): involved in, IEA
